# hereditary persistence of fetal hemoglobin-beta-thalassemia syndrome

Organism: Homo sapiens
Source: GenCC gene-disease validity submissions

Genes (4):
- HBB (hemoglobin subunit beta): supportive (autosomal dominant, Orphanet) PMID:19050890
- HBG1 (hemoglobin subunit gamma 1): supportive (autosomal dominant, Orphanet) PMID:6210198 PMID:24144231; strong (autosomal dominant, PanelApp Australia) PMID:26500940
- HBG2 (hemoglobin subunit gamma 2): supportive (autosomal dominant, Orphanet) PMID:19050890 PMID:24144231; strong (autosomal dominant, PanelApp Australia) PMID:26500940
- KLF1 (KLF transcription factor 1): supportive (autosomal dominant, Orphanet) PMID:20676099

Identifier: MONDO:0018749
